Organism: Homo sapiens
Source: ChEA3 tissue library, breast
Content: genes co-expressed with the factor in samples of this tissue

Co-expressed genes (300):
BIN2P2, RP11-346J10.3, RS1, RP11-241N4.2, MRPL51P2, OR2AI1P, TTC24, OR52E3P, FERD3L, GUSBP8, AC079325.5, KRT16P1, IL17A, TRBV10-1, TRBV5-8, RP11-309L24.6, CER1, RP11-346J10.2, POLD2P1, SLC2AXP1, MLN, RP11-109N23.1, XIRP1, OR10G9, SSU72L3,
CTB-83J4.3, RP11-750I4.2, CEACAMP1, RPL7L1P7, LINC00265-3P, AC009892.5, ARAFP1, RP11-524L6.3, MTCL1P1, RP11-612J15.3, RP11-101E5.2, HCG19P, DUSP12P1, IGHVII-51-2, RFPL4AP5, RP11-104D21.1, OR4B2P, RP11-529O20.2, EIF4E2P1, SMIM23, CTC-459F4.7, SLC25A1P3, RP11-467P22.5, RP11-107P7.2, CRYGA,
ARHGAP9, FOXS1, CENPVL3, RP13-225O21.5, NUTF2P2, AC007253.1, CDRT15P5, AC024082.3, CTD-2230M5.3, RP11-713P14.1, RPSAP6, BRD7P5, OR4C15, AC097359.2, RP11-149P14.1, AC105052.1, VN1R34P, CTB-47B8.5, RP11-419N10.5, PHLDB3, UBL5P3, OR4A13P, EIF4BP1, RP11-455J15.1, RP3-388M5.8,
RP11-60C6.5, AC008984.5, RTL3, CCNL2P1, POLR2J2, UTF1, TFAP2E, ACTN4P1, AL591704.9, TRBV12-2, RP11-61D1.3, EEF1GP6, CST8, NOS2P2, CTB-52I2.3, RP11-656A10.1, NUTF2P6, KRTAP13-5P, KRT16P3, RP11-25J3.2, UNC93A, TPMTP4, ANKRD34B, SPATA31A6, AKAP14,
RP11-448N11.1, FAM86GP, GOLGA8G, SSU72L4, ELOCP23, PRSS44P, ACP7, RP11-983C2.1, OR1AA1P, FOXN1, OR2A15P, CPXCR1, HMGN2P41, CTD-2526L21.2, GOLGA8UP, OR4F8P, RP11-185N2.1, GOLGA8F, DEFB135, RP11-7G12.2, RP11-82K18.2, RP11-109N23.6, RETREG2, INCA1, INSYN2B,
DACH2, CTC-457E21.4, RPL7P52, SLAMF6P1, RBMX2P1, DEFA11P, RP11-493E3.2, VN1R8P, SPDYE7P, CTC-457E21.5, OR2J4P, BCO1, RP11-169D4.3, RP11-98L5.4, RP11-701B6.1, PSMA8, RP11-524L6.2, RP11-451H23.2, RP11-40H20.5, AC083760.1, KRT18P60, RP11-45P15.2, FDPSP5, RPL21P8, RP11-1259L22.2,
RPS10P21, GRM5, XXBAC-BPGBPG34I8.1, CH17-60O17.1, CTRC, OR4C16, IGHV8-51-1, ARL2BPP4, GS1-466O4.5, PPP1R2C, ATP5PBP2, OR6B1, OR5AO1P, NAT8, AC004953.1, KCNG1, SLC25A1P1, RP11-123M21.2, RPL7P40, RPL7P61, RP11-795H16.2, RP5-890O15.3, RP11-132J14.3, KRT8P1, KLF8P1,
RP11-327P2.7, HNRNPA3P13, GIP, ARRB2, RP11-347H15.1, PAICSP5, IFNA17, NTF6G, HCFC2P1, HNRNPA1P45, RP11-476B13.2, IFNL3P1, CTD-3116E22.6, RP11-272L13.2, DEFB108C, RBMXP2, HMGB1P48, RP11-229P13.27, FAM187B, RPS15AP34, AC005477.1, MTND1P22, NPM1P28, CTD-2331H12.5, RP11-588H23.5,
HEXIM1, RP11-134L4.2, AC093698.1, RP11-479F13.1, ADAM20, RP11-136I13.2, ELK1, ZNF733P, THPO, KNDC1, RP5-849H19.2, IGHV3-52, PHF2P2, ZNF771, ISL1, RP11-684B2.5, RP11-84O12.3, CXXC1P1, CTD-2021A8.3, PRSS45P, SAP18P1, VN1R9P, RP11-429H5.1, RPLP0P11, OR11K1P,
RP11-144A16.3, RP3-432I18.1, LCORL, CACNA1S, OPRL1, RP4-597N16.1, DCDC2C, JUND, RP11-355K23B.1, TCL1B, LY6G5C, TIMP4, IGHV3-50, HIGD1AP4, ATP5MGP4, AC092835.2, SENP3, RP11-706C16.13, CTD-2026D20.3, RP1-232L24.2, LPA, APLNR, IGHV3OR16-13, SPATA31A7, RP11-101E19.7,
OR1L4, RP11-74D3.2, PRAMEF27, TLCD5, VWA2, PLEKHA1, RP11-93O17.2, SLC25A5P6, TRBV7-8, RP11-107P7.6, RP11-1152B5.1, RP11-526D8.7, CTD-2325K12.1, LL0XNC01-39B3.1, FAM86LP, RP11-744K17.3, PRSS42P, KIF26B, HAPLN2, OTOP1, RP11-483E23.4, HCG27, RP11-380N8.6, RPL21P126, ACTR3BP5,
AC134915.1, CTD-2313N18.8, OR10G4, ALAS1, RP11-290L7.5, RP11-864J10.2, RP11-560O20.1, RP11-139F4.2, TMPRSS11BNL, LBX2, C2orf69P4, CCDC62, CTC-235G5.2, CGB3, CPT1C, RP11-736G13.2, RP11-296L22.7, CALHM5, UNC93B4, PNPT1P1, NPFFR1, MRPS21P7, AC011290.5, RP11-30M20.1, IMMP1LP1

Transcription factor: EMX1 (empty spiracles homeobox 1)
